# cumulative

Organism: Homo sapiens
Source: Harmonizome dataset GeneRIF Biological Term Annotations
Set type: biological term
Association: gene-biological term associations from literature-supported statements describing functions of genes
Measurement: association by literature curation

Genes (89):
ABL1, ACE, ADAMTS13, ALDH2, ALG2, ALPL, APOE, ARMS2, ATD, ATP2A2, BCR, BRAF, BRCA1, BRCA2, CFH, CHRNA3, COMT, CRLF2, CRP, CSF2, CTLA4, CXCL8, CYP1B1, CYP2C8, CYP2C9,
CYP2E1, CYP4F2, DMD, DPF2, EGFR, ELN, ERCC2, F8, FCRL3, FLT3, FOS, FOXP3, GNA12, GNB3, GSTM1, GSTP1, GSTT1, GZMB, HFE, HOXB13, HTT, IFNG, IGF2, IKZF1, IL1B,
IL2, IL6, ITPA, JAK2, KCNH2, KCNQ1, KISS1, KISS1R, KLK3, KRAS, KRT1, LGALS1, LPA, MAN2C1, MCOLN1, MFAP2, MTHFR, NPPB, NQO1, PAX4, PDCD4, RASSF1, RYR2, S100P, SCGB3A1,
SERPINE1, SOD1, TCF3, TERT, TNF, TNXB, TP53, TWIST1, VAV1, VAV3, VDR, VEGFA, VKORC1, XRCC1
